NOSIP (Homo sapiens): relations recorded in curated interaction databases

NOSIP interacts with ATG16L1 (BioGRID) [PMID 30196744]; ATR (BioGRID) [PMID 26344197]; BCAR3 (IntAct) [PMID 17353931]; BRD4 (BioGRID) [PMID 32416067]; CAPZB (BioGRID) [PMID 35271311]; CBX3 (BioGRID) [PMID 34079125]; CEP135 (IntAct) [PMID 35709258]; COP1 (BioGRID) [PMID 37689310]; CUL3 (IntAct/BioGRID) [PMID 21145461, 35563538]; CUL5 (IntAct/BioGRID) [PMID 28514442, 33961781]; DDA1 (BioGRID) [PMID 37689310]; DDRGK1 (BioGRID) [PMID 32807901]; DDX17 (BioGRID) [PMID 26344197]; DDX42 (BioGRID) [PMID 22939629]; EEF1AKMT2 (BioGRID) [PMID 35831314]; EFTUD2 (BioGRID) [PMID 28515276]; EGFR (BioGRID) [PMID 28065597]; EGLN3 (BioGRID) [PMID 26972000]; EP300 (BioGRID) [PMID 33742100]; EPOR (BioGRID) [PMID 12746455]; FOXA1 (BioGRID) [PMID 27926873]; G3BP1 (BioGRID) [PMID 26777405]; GMPR (BioGRID) [PMID 35831314]; H2BC10 (BioGRID) [PMID 34079125]; H2BC4 (BioGRID) [PMID 34079125].
NOSIP interacts with H2BC6 (BioGRID) [PMID 34079125]; H2BC7 (BioGRID) [PMID 34079125]; H2BC8 (BioGRID) [PMID 34079125]; HAP1 (BioGRID) [PMID 33961781]; HECW2 (BioGRID) [PMID 24163370]; HMCES (BioGRID) [PMID 26344197]; HNF4A (BIND) [PMID 14988562]; HNRNPD (BioGRID) [PMID 15548660]; HSCB (IntAct/BioGRID) [PMID 28380382]; HSPA8 (BioGRID) [PMID 32687490]; INKA2 (BioGRID) [PMID 26186194]; INS (BioGRID) [PMID 32457219]; IPO13 (BioGRID) [PMID 36690276]; IPO5 (BioGRID) [PMID 36690276]; IPO7 (BioGRID) [PMID 36690276]; JUN (IntAct) [PMID 25609649]; KLF16 (IntAct/BioGRID) [PMID 35140242]; KPNA1 (BioGRID) [PMID 16135813, 36690276]; KPNB1 (BioGRID) [PMID 36690276]; LMNA (IntAct/BioGRID) [PMID 29568061, 34079125]; LRRK2 (IntAct) [PMID 31046837]; MCM2 (BioGRID) [PMID 25963833]; MYC (BioGRID) [PMID 35013218, 36424410]; MYCN (BioGRID) [PMID 35013218]; NEU2 (IntAct/BioGRID) [PMID 26186194, 28514442, 33961781].
NOSIP interacts with NF1 (BioGRID) [PMID 26344197]; NOS1 (BioGRID/HPRD) [PMID 15548660, 33771575]; NOS3 (BioGRID/HPRD) [PMID 11149895, 16135813]; NR3C1 (BioGRID) [PMID 31182584]; NUPR1 (BioGRID) [PMID 32780723]; OTUB1 (IntAct/BioGRID) [PMID 26752685]; PIH1D1 (BioGRID) [PMID 28515276]; PLEKHA4 (BioGRID) [PMID 31091453]; PLOD1 (BioGRID) [PMID 35831314]; PML (BioGRID) [PMID 34795231]; POLL (IntAct/BioGRID) [PMID 26186194, 28514442, 33961781]; PPP2CA (BioGRID) [PMID 25546391]; PPP2CB (BioGRID) [PMID 25546391]; PPP2R1A (BioGRID) [PMID 25546391]; PPP2R2A (BioGRID) [PMID 25546391]; PRKN (BioGRID) [PMID 35256949]; PRPS1 (BioGRID) [PMID 35831314]; PTPN11 (IntAct/BioGRID) [PMID 28514442, 33961781]; RAF1 (BioGRID) [PMID 36244648]; RASGRF2 (IntAct/BioGRID) [PMID 32203420]; RECQL4 (BioGRID) [PMID 29229926]; RIGI (BioGRID) [PMID 32513696]; RRP1B (IntAct) [PMID 20926688]; RTF2 (BioGRID) [PMID 35831314]; S100P (BioGRID) [PMID 33961781].
NOSIP interacts with SLC25A21 (BioGRID) [PMID 26186194]; SNCA (BioGRID) [PMID 36634849]; SNRNP40 (BioGRID) [PMID 37689310]; STAU1 (BioGRID) [PMID 36232890]; TIPARP (BioGRID) [PMID 35439318]; TNNC2 (IntAct/BioGRID) [PMID 26186194, 28514442, 33961781]; TNPO1 (BioGRID) [PMID 36690276]; TP53BP1 (IntAct/BioGRID) [PMID 29656893]; TRIM28 (BioGRID) [PMID 29955894]; TRIM67 (BioGRID) [PMID 36215168]; UBE2D3 (BioGRID) [PMID 25546391]; UBE2O (BioGRID) [PMID 36273042]; WWOX (BioGRID) [PMID 24550385]; XPO1 (BioGRID) [PMID 36690276]; ZNF410 (IntAct/BioGRID) [PMID 32296183]; ZRANB1 (BioGRID) [PMID 35944360].